Plastin family (PLS)
Homo sapiens, HGNC gene groups

The plastin family of actin-bundling proteins is evolutionarily conserved and expressed in yeast, plant, and animal cells. Plastins are characterized by EF-hand Ca(2+)-binding domains and actin-binding domains and can cross-link actin filaments into higher-order assemblies like bundles. References: PMID:22262972.

Identifier: HGNC group 3577

Members (3):
- LCP1 (lymphocyte cytosolic protein 1)
- PLS1 (plastin 1)
- PLS3 (plastin 3)
